Disease: Eisenmenger Complex
Species: Rattus norvegicus
Database: Rat Genome Database disease ontology annotations
Description: A condition associated with VENTRICULAR SEPTAL DEFECT and other congenital heart defects that allow the mixing of pulmonary and systemic circulation, increase blood flow into the lung, and subsequent responses to low oxygen in blood. This complex is characterized by progressive PULMONARY HYPERTENSION; HYPERTROPHY of the RIGHT VENTRICLE; CYANOSIS; and ERYTHROCYTOSIS.
Identifier: DOID:9004363
Synonyms: Eisenmenger's Complex; Eisenmenger's Syndrome; Eisenmengers Complex; Eisenmengers Syndrome; Eisenmenger Syndrome
Parent terms: is a congenital heart disease
Evidence codes: ISO sequence orthology

Genes annotated directly (1):
- Nppb (natriuretic peptide B): disease progression, ISO PMID:22397941
